membrane fusion involved in acrosome reaction
Sus scrofa, Gene Ontology annotations

The fusion of the plasma membrane of the sperm with the outer acrosomal membrane.

Identifier: GO:0002078
Synonyms: membrane fusion involved in the acrosomal reaction
Parent terms: is a cellular process involved in reproduction in multicellular organism; is a membrane fusion; part of acrosome reaction
Aspect: biological process
Evidence codes: IEA electronic annotation

Genes annotated directly (1):
- FER1L5 (fer-1 like family member 5): involved in, IEA
